Compound: DL-Willardiine
Species: Homo sapiens
Database: Probes & Drugs

Targets (11):
- GRIK4 (glutamate ionotropic receptor kainate type subunit 4): biochemical pActivity 4.01
- GRIK3 (glutamate ionotropic receptor kainate type subunit 3): biochemical pActivity 4.01
- GRIK2 (glutamate ionotropic receptor kainate type subunit 2): biochemical pActivity 4.01
- GRIK5 (glutamate ionotropic receptor kainate type subunit 5): biochemical pActivity 4.01
- GRIA4 (glutamate ionotropic receptor AMPA type subunit 4): biochemical pActivity 5.75
- GRIK1 (glutamate ionotropic receptor kainate type subunit 1): biochemical pActivity 4.01
- GRIA2 (glutamate ionotropic receptor AMPA type subunit 2): biochemical pActivity 5.75
- GRIA1 (glutamate ionotropic receptor AMPA type subunit 1): biochemical pActivity 5.75
- BLM (BLM RecQ like helicase): biochemical pActivity 4.2
- FOLH1 (folate hydrolase 1): biochemical pActivity 4.17
- GRIA3 (glutamate ionotropic receptor AMPA type subunit 3): biochemical pActivity 5.75
